GO term: C5L2 anaphylatoxin chemotactic receptor binding
Species: Mus musculus
Database: Gene Ontology annotations
Description: Binding to a C5L2 anaphylatoxin chemotactic receptor.
Identifier: GO:0031715
Parent terms: is a C5a anaphylatoxin chemotactic receptor binding
Aspect: molecular function
Evidence codes: IEA electronic annotation; ISO sequence orthology; ISS sequence or structural similarity

Genes annotated directly (1):
- C3 (complement component 3): enables, ISS; IEA; ISO
